Disease: liver benign neoplasm
Species: Saccharomyces cerevisiae S288C
Database: Alliance of Genome Resources disease annotations
Description: Tumors or cancer of the LIVER.
Identifier: DOID:916
Synonyms: epithelial hepatic and intrahepatic bile duct neoplasm
Parent terms: is a endocrine organ benign neoplasm; is a hepatobiliary benign neoplasm; is a Liver Neoplasms
Evidence codes: IEA electronic annotation

Associated genes (4):
- MET13 (methylenetetrahydrofolate reductase (NAD(P)H) MET13): marker via orthology, IEA based on Mthfr (Rno)
- SSE2 (adenyl-nucleotide exchange factor SSE2): marker via orthology, IEA based on Hspa4 (Rno)
- HTA1 (histone H2A): marker via orthology, IEA based on H2ax (Rno)
- MET12 (methylenetetrahydrofolate reductase (NAD(P)H) MET12): marker via orthology, IEA based on Mthfr (Rno)
